Simvastatin
Homo sapiens, Enrichr library MAGMA Drugs and Diseases

Set type: genes mapped to variants associated with a trait
Resource: https://github.com/nybell/drugsets/tree/main/DATA/GENESETS

Genes (55):
CETP, TARDBP, LIPC, LEPR, APOA5, APOE, TPM3, ITGB2, CEL, PON1, SLCO1B3, RYR2, CYP2D6, PIK3CG, RHOA, ICMT, CYP2C8, CYP2C9, UGT1A1, UGT2B7, CYP3A5, ABCC2, HLA-DRB1, SLCO2B1, CYP3A4,
PLTP, BDNF, ABCG2, CYBA, ABCA1, NR2E3, HTR3B, IL17A, THBD, NFE2L2, GATM, CYP2C19, NR1I2, LIF, CCR2, IDH1, MMP2, PPARA, ABCB1, F3, THBS1, KIF6, PLK1, HMGCR, SCAP,
HTR7, UGT1A9, CYP1A2, UGT1A3, AR
